Organism: Bos taurus
Source: Gene Ontology annotations
Aspect: biological process
Evidence codes: IBA biological aspect of ancestor; IDA direct assay; IEA electronic annotation; ISS sequence or structural similarity

Genes annotated directly (4):
- CLIP3 (CAP-Gly domain containing linker protein 3): involved in, ISS; IEA
- INPP5J (inositol polyphosphate-5-phosphatase J): involved in, IBA
- MAPRE1 (microtubule associated protein RP/EB family member 1): involved in, ISS
- TBCD (tubulin folding cofactor D): involved in, IDA PMID:17704193; IDA PMID:20740604; IEA

Genes annotated directly: involved in, IEA (4):
EML2, CDH5, SNCA, TUBB4A

GO term: negative regulation of microtubule polymerization
Any process that stops, prevents, or reduces the frequency, rate or extent of microtubule polymerization.
Identifier: GO:0031115
Synonyms: down regulation of microtubule polymerization; down-regulation of microtubule polymerization; downregulation of microtubule polymerization
Parent terms: is a negative regulation of microtubule polymerization or depolymerization; is a regulation of microtubule polymerization; is a negative regulation of protein polymerization; is a negative regulation of supramolecular fiber organization
Regulates: negatively regulates microtubule polymerization
